# PMC10244172-41375 2023 1885 MOESM1 ESM.pdf-1-CENPA CENPA

Organism: Homo sapiens
Source: Enrichr library Rummagene transcription factors
Set type: gene sets mined from supplementary tables of open-access papers
Resource: https://rummagene.com/

Genes (21):
- CENPE (centromere protein E)
- CENPF (centromere protein F)
- CENPM (centromere protein M)
- CEP55 (centrosomal protein 55)
- CLSPN (claspin)
- CTNNAL1 (catenin alpha like 1)
- DLGAP5 (DLG associated protein 5)
- DTL (denticleless E3 ubiquitin protein ligase adapter)
- E2F8 (E2F transcription factor 8)
- ESCO2 (establishment of sister chromatid cohesion N-acetyltransferase 2)
- ESPL1 (extra spindle pole bodies like 1, separase)
- EXO1 (exonuclease 1)
- FEN1 (flap structure-specific endonuclease 1)
- FOXM1 (forkhead box M1)
- HJURP (Holliday junction recognition protein)
- IPCEF1 (interaction protein for cytohesin exchange factors 1)
- KIF14 (kinesin family member 14)
- RUMY1 (regulator of UNG2 and MKLN1 interacting yippee protein 1)
- RUMY2 (RUMY family member 2)
- RUMY3 (RUMY family member 3)
- RUMY4 (RUMY family member 4)

Study: PMC10244172
